Relations of Homo sapiens VAMP1 in curated interaction databases, through Pathway Commons

VAMP1 interacts with APEX1 (BioGRID) [PMID 28986522]; AQP6 (IntAct/BioGRID) [PMID 32296183]; ARL13B (IntAct/BioGRID) [PMID 32296183]; ATP4A (BioGRID) [PMID 17255364]; BCAP31 (HPRD) [PMID 9396746]; BMPR1B (BIND) [PMID 15761153]; CDKN2A (IntAct/BioGRID) [PMID 27229929]; CRB3 (IntAct/BioGRID) [PMID 32296183]; CREB3L1 (IntAct/BioGRID) [PMID 32296183]; CYB5R3 (IntAct/BioGRID) [PMID 32296183]; DDX39A (BioGRID) [PMID 32393512]; DNAJC5 (IntAct/BioGRID) [PMID 29997244]; E2F1 (BIND) [PMID 12808131]; EBP (IntAct/BioGRID) [PMID 32296183]; ELOVL4 (IntAct/BioGRID) [PMID 32296183]; ELOVL7 (IntAct/BioGRID) [PMID 32296183]; ERGIC3 (IntAct/BioGRID) [PMID 32296183]; FAM210B (IntAct/BioGRID) [PMID 32296183]; FCER1G (BioGRID) [PMID 32296183]; GPR152 (IntAct/BioGRID) [PMID 32296183]; HNF4A (BIND) [PMID 14988562]; HNRNPH1 (BioGRID) [PMID 26760575]; IKBKE (IntAct/BioGRID) [PMID 30021884]; KASH5 (IntAct/BioGRID) [PMID 25416956]; LAPTM5 (IntAct/BioGRID) [PMID 32296183].
VAMP1 interacts with LMNA (BioGRID) [PMID 24623722]; MAP3K7 (BIND) [PMID 8663074]; MAX (BIND) [PMID 12808131]; MYC (BIND) [PMID 12808131]; REEP4 (IntAct/BioGRID) [PMID 32296183]; RETREG3 (IntAct/BioGRID) [PMID 32296183]; RNF24 (IntAct/BioGRID) [PMID 32296183]; SCN3B (IntAct/BioGRID) [PMID 32296183]; SEC11C (IntAct/BioGRID) [PMID 32296183]; SGMS2 (IntAct/BioGRID) [PMID 32296183]; SLC30A8 (IntAct/BioGRID) [PMID 32296183]; SMAD1 (BIND) [PMID 15761153]; SMAD2 (BIND) [PMID 15761153]; SMAD3 (BIND) [PMID 15761153]; SMAD4 (BIND) [PMID 15761153]; SMURF1 (BIND) [PMID 15761153]; SNAP23 (HPRD) [PMID 8663154]; SNAP25 (IntAct) [PMID 30610939]; SNAP29 (IntAct/BioGRID) [PMID 25416956]; STX1A (IntAct/BioGRID/HPRD) [PMID 12093152, 32296183]; STX1B (IntAct/BioGRID/HPRD) [PMID 12093152, 32296183]; STX4 (IntAct/BioGRID) [PMID 8760387, 25416956, 32296183]; TAF1 (BIND) [PMID 12808131]; TGFBR1 (BIND) [PMID 15761153]; TMEM101 (IntAct/BioGRID) [PMID 32296183].
VAMP1 interacts with TMEM14B (IntAct/BioGRID) [PMID 32296183]; TMEM35A (IntAct/BioGRID) [PMID 32296183]; TMX2 (IntAct/BioGRID) [PMID 32296183]; TP53BP1 (IntAct) [PMID 32814053]; VAPA (BioGRID/HPRD) [PMID 9657962]; VAPB (BioGRID/HPRD) [PMID 9920726].
VAMP1 is in a complex with SNAP23 (CORUM) [PMID 16920918]; STX4 (CORUM) [PMID 16920918]; VAMP7 (CORUM) [PMID 16920918].